GO term: carbamoyl-phosphate synthase (ammonia) activity
Species: Rattus norvegicus
Database: Gene Ontology annotations
Description: Catalysis of the reaction: 2 ATP + hydrogencarbonate + NH4+ = 2 ADP + carbamoyl phosphate + 2 H+ + phosphate.
Identifier: GO:0004087
Synonyms: carbamoyl phosphate synthase (ammonia) activity
Parent terms: is a ligase activity, forming carbon-nitrogen bonds
Aspect: molecular function
Evidence codes: IBA biological aspect of ancestor; IDA direct assay; IEA electronic annotation; ISO sequence orthology

Genes annotated directly (2):
- Cad (carbamoyl-phosphate synthetase 2, aspartate transcarbamylase, and dihydroorotase): enables, IEA
- Cps1 (carbamoyl-phosphate synthase 1): enables, IDA PMID:11577071; IDA PMID:3680220; IDA PMID:4062872; IEA; 2 more
